Adrenoleukodystrophy
Homo sapiens, Harmonizome dataset DISEASES Text-mining Gene-Disease Association Evidence Scores 2025

A leukodystrophy that disrupts the breakdown of very-long-chain fatty acids resulting in progressive brain damage, failure of the adrenal glands and eventually death. (Human Disease Ontology, DOID_10588)

Set type: disease
Association: gene-disease associations from automated text-mining of biomedical literature
Measurement: association by text-mining

Genes (471):
ABCD1, ABCD2, ABCD3, PEX5, ABCD4, PEX6, PEX10, ACOX1, PEX13, HSD17B4, PEX19, PEX12, PEX16, PEX26, PEX7, ELOVL1, ARSA, ACOX3, PEX2, PEX11B, PEX11A, POMC, GALC, GNPAT, SLC27A2,
PEX3, PEX1, SCP2, PHYH, CD34, AGPS, NR0B1, ADA, PLP1, ACBD5, PSMA7, SPAST, LMO2, IDUA, CH25H, PXMP2, PEX14, PEX11G, AARS2, ACAA1, HADHB, MBP, MC2R, TAP1, AASDH,
FAR1, GJC2, BCAP31, EHHADH, EIF2B2, ACOX2, ACSBG1, ECI2, ELOVL4, TAP2, SPG11, ELOVL7, CFTR, PEX5L, PPARA, ABCG5, ABCA4, ASPA, FXN, POLR3A, SLC6A8, ALDH3A2, SLC25A17, ABCB11, MECOM,
GFAP, ABCG8, CSF1R, NEFL, NPC1, NR5A1, SLC27A4, MOG, ABCA1, SUMF1, SLC27A6, CYP11A1, IL2RG, GAMT, HMGA2, ELOVL5, ABCC6, CYP21A2, ABCA3, PSAP, CYP27A1, NPC2, ACBD4, PPARG, DNAH8,
CHIT1, SMN2, ABCE1, MOCS2, POLR3B, SMN1, MECP2, ZFYVE26, ABCC11, AIF1, TUBB4A, ABCC2, AAAS, FA2H, TYSND1, NNT, CYP7B1, PPARD, TREM2, IDS, REEP1, SPG7, ABCG4, MAG, ABCA12,
SOD1, APP, PIPOX, ABCF3, UNC45A, NUDT10, ABCF1, ABCC1, SNCA, ABCB6, HADHA, TXNRD2, ELOVL3, IL1B, LPL, ALB, CHMP1B, ABCC8, F9, ABCG2, OTC, SLC25A20, ABCB7, DBI, HTT,
SGSH, EEF1A1, DDC, ABCG1, ABCB1, NAGLU, ECHS1, TNF, CNP, PPT1, XPR1, SMPD1, VAPB, AMACR, EIF2B5, EIF2B4, ABCC9, CLN3, IST1, AIRE, STAR, RPE65, KITLG, EEF1A2, IL6,
REN, CYP2U1, SLC16A2, EIF2B1, SYT7, TPP1, FLT3LG, HSD3B2, BTD, NOTCH3, CEL, ACADVL, DDHD2, CPT2, APOE, CSF3, LONP2, CYP4F2, EIF2B3, ACSL1, CD4, GJB1, FIS1, ACSBG2, TMEM63A,
WAS, SLC22A5, ABCB4, CD68, MRAP, ABCB5, IFNG, SLC27A5, DARS2, ST14, GLA, CD19, MYRF, PPARGC1A, FMR1, PNPLA6, ACTB, GDNF, GSTK1, ABCA8, CLCN7, PXDN, PGK2, INS, TARDBP,
PXDNL, NUDT19, OLIG2, PRDM16, ABCB10, CD8A, IL3, ABCA2, ACADM, SGPL1, PXMP4, TCIRG1, SERAC1, TYROBP, GLB1, ABCB8, POLG, HMGCR, PACS1, SOX2, PTPRC, CCR5, ABCA5, PPP1R12C, CYP11B1,
COL4A1, DHRS7B, PPIF, THPO, ABCC5, ELOVL6, ABCC12, LMBRD1, ABCA13, ABCF2, TOMM20L, KLF4, ACSL4, MFF, SUOX, CROT, GAPDH, HACL1, APTX, HEPACAM, BCL11A, VAPA, ABCA7, DAO, ITGAM,
BDNF, IGF1, MRPS7, HLCS, CYP4F8, NIPA1, NRTN, MTR, ABCC4, LRRK2, GPX2, GPX7, ELOVL2, SLC33A1, GDAP1, HSD3B7, LIPA, OSTM1, SPART, SLC27A1, LMNB1, GPX6, GPX5, GPX3, HPRT1,
MTOR, SAMD9, GBA2, GPX8, ABCB9, RAG1, CCL2, RNASEH2B, CYBB, DMD, POU5F1, FAR2, GALK1, TMEM119, OPALIN, AP4B1, OSBPL5, ACOT8, ABCC10, CLN6, DARS1, TMEM94, CACNA1A, IL10, VDAC1,
PLXNB3, PGK1, BSCL2, CP, HBB, RTN2, CTSA, CKM, MTHFR, HADH, SRPK3, SLC25A24, PSIP1, SLC2A1, SLC29A3, MOBP, C9orf72, POLR3K, SCARB2, SCAP, ATXN7, RNASET2, NEFH, HSD17B12, VAMP4,
OSBP, CSF1, DHCR7, MAPT, KIAA0319L, CKB, IL2, PSEN1, MCM4, RAB3GAP2, ACSL6, CASP3, HDAC9, CD36, SOX10, IDI1, CKMT2, ABCA10, SREBF2, RMDN3, CKMT1B, NFASC, NOTCH2NLC, MGAM, DDHD1,
SSR4, PC, RHO, DNM1L, TH, DDO, SCARB1, MYC, CYCS, AKT1, CYP46A1, IL34, LAMA2, MMADHC, LHX4, UGCG, GBE1, PAH, ATP13A2, CSF2, ATP7B, ACSL5, SI, RBFOX3, IL1RAPL1,
PSEN2, ATL1, GCDH, CNTNAP1, PINK1, COL9A3, MFN2, PPCS, SAA2, IFNB1, TCN2, GPR183, RAG2, NDUFB8, TP53, NAGS, FARS2, HMOX1, NES, AGL, RHOT1, RNF44, MRTFB, PRKN, PTH,
CCND2, TMEM135, ZFAND6, SDF2, UBE3A, CYP3A4, PANK1, GSR, HIKESHI, SCD, IL1A, KCNA3, RAB18, TGFB1, PYCR2, SAA1, LYRM7, CD33, FGF2, CYP7A1, CLDN11, GNS, ACSL3, ERVW-1, ACAA2,
NTF3, SREBF1, GAN, VCP, CLN5, CLDN5, CCL4, AGXT, FADS2, PANK2, RPIA, SNX14, ACO2, CXCL8, ZNF16, SAMHD1, NOTCH2NLA, G6PD, ISCA1, SOAT1, GATM
